Organism: Caenorhabditis elegans
Source: Alliance of Genome Resources curated wild-type expression

Genes expressed here (3):
- pha-4 (Defective pharyngeal development protein 4): (Nematoda Life Stage, in situ reporter) PMID:18587405
- elt-6 (Transcription factor elt-6): (Nematoda Life Stage, in situ reporter) PMID:11532911
- egl-18 (Putative transcription factor egl-18): (Nematoda Life Stage, in situ reporter) PMID:11532911

Structure: ABarapaapa
embryonic cell
Identifier: WBbt:0006193
Parent terms: is a embryonic cell
